Organism: Homo sapiens
Source: Harmonizome dataset HMDB Metabolites of Enzymes
Set type: metabolite
Association: protein-metabolite associations by manual literature curation
Measurement: association by literature curation

Genes (34):
- APOA1 (apolipoprotein A1)
- APOA4 (apolipoprotein A4)
- APOA5 (apolipoprotein A5)
- APOB (apolipoprotein B)
- APOC3 (apolipoprotein C3)
- APOE (apolipoprotein E)
- CD36 (CD36 molecule (CD36 blood group))
- CEL (carboxyl ester lipase)
- CES1 (carboxylesterase 1)
- CETP (cholesteryl ester transfer protein)
- CPT1A (carnitine palmitoyltransferase 1A)
- CPT1B (carnitine palmitoyltransferase 1B)
- CPT2 (carnitine palmitoyltransferase 2)
- DGAT1 (diacylglycerol O-acyltransferase 1)
- DGAT2 (diacylglycerol O-acyltransferase 2)
- LIPA (lipase A, lysosomal acid type)
- LIPC (lipase C, hepatic type)
- LIPE (lipase E, hormone sensitive type)
- LIPF (lipase F, gastric type)
- LIPG (lipase G, endothelial type)
- LPL (lipoprotein lipase)
- MGLL (monoglyceride lipase)
- MOGAT1 (monoacylglycerol O-acyltransferase 1)
- MOGAT2 (monoacylglycerol O-acyltransferase 2)
- MOGAT3 (monoacylglycerol O-acyltransferase 3)
- MTTP (microsomal triglyceride transfer protein)
- P4HB (prolyl 4-hydroxylase subunit beta)
- PLB1 (phospholipase B1)
- PNLIP (pancreatic lipase)
- PNLIPRP1 (pancreatic lipase related protein 1)
- PNLIPRP2 (pancreatic lipase related protein 2 (gene/pseudogene))
- PNPLA3 (patatin like domain 3, 1-acylglycerol-3-phosphate O-acyltransferase)
- PNPLA4 (patatin like domain 4, phospholipase and triacylglycerol lipase)
- SLC27A1 (solute carrier family 27 member 1)

Gene list: TG(20:0/20:0/20:2n6)
Link: http://www.hmdb.ca/metabolites/HMDB45594
